# cellular heat acclimation

Organism: Xenopus tropicalis
Source: Gene Ontology annotations
Aspect: biological process
Evidence codes: IBA biological aspect of ancestor

Any process that increases heat tolerance of a cell in response to high temperatures.

Genes annotated directly (1):
- hsbp1 (heat shock factor binding protein 1): involved in, IBA

Identifier: GO:0070370
Synonyms: cellular thermotolerance
Parent terms: is a heat acclimation; is a cellular response to heat
